microRNA set: positive regulation of mitochondrial calcium ion concentration (GO:0051561)
Species: Homo sapiens
Database: miEAA, GO Annotations indirect mature

microRNAs (149):
- hsa-miR-10a-5p
- hsa-miR-1178-5p
- hsa-miR-1205
- hsa-miR-1207-5p
- hsa-miR-1226-3p
- hsa-miR-1229-3p
- hsa-miR-1260a
- hsa-miR-1260b
- hsa-miR-127-3p
- hsa-miR-1285-3p
- hsa-miR-1303
- hsa-miR-1322
- hsa-miR-136-5p
- hsa-miR-139-3p
- hsa-miR-1470
- hsa-miR-155-5p
- hsa-miR-16-5p
- hsa-miR-188-3p
- hsa-miR-1909-3p
- hsa-miR-1910-3p
- hsa-miR-194-3p
- hsa-miR-2115-5p
- hsa-miR-23a-3p
- hsa-miR-2467-3p
- hsa-miR-25-5p
- hsa-miR-26b-5p
- hsa-miR-29a-3p
- hsa-miR-302a-3p
- hsa-miR-302b-3p
- hsa-miR-302c-3p
- hsa-miR-302d-3p
- hsa-miR-302e
- hsa-miR-30a-5p
- hsa-miR-3151-5p
- hsa-miR-3153
- hsa-miR-3156-3p
- hsa-miR-3190-5p
- hsa-miR-329-3p
- hsa-miR-335-5p
- hsa-miR-346
- hsa-miR-34a-5p
- hsa-miR-3611
- hsa-miR-3612
- hsa-miR-3616-5p
- hsa-miR-362-3p
- hsa-miR-3688-5p
- hsa-miR-3689d
- hsa-miR-372-3p
- hsa-miR-373-3p
- hsa-miR-375-3p
- hsa-miR-377-5p
- hsa-miR-3909
- hsa-miR-3926
- hsa-miR-3977
- hsa-miR-4257
- hsa-miR-4264
- hsa-miR-4270
- hsa-miR-4287
- hsa-miR-4441
- hsa-miR-4447
- hsa-miR-4450
- hsa-miR-4468
- hsa-miR-4469
- hsa-miR-4470
- hsa-miR-4472
- hsa-miR-4514
- hsa-miR-455-3p
- hsa-miR-4653-3p
- hsa-miR-4667-3p
- hsa-miR-4668-5p
- hsa-miR-4685-3p
- hsa-miR-4692
- hsa-miR-4695-5p
- hsa-miR-4716-5p
- hsa-miR-4733-3p
- hsa-miR-4756-3p
- hsa-miR-4763-3p
- hsa-miR-4780
- hsa-miR-4786-3p
- hsa-miR-4786-5p
- hsa-miR-4795-5p
- hsa-miR-4796-3p
- hsa-miR-4797-3p
- hsa-miR-484
- hsa-miR-491-5p
- hsa-miR-505-3p
- hsa-miR-515-5p
- hsa-miR-516a-3p
- hsa-miR-516b-3p
- hsa-miR-519a-3p
- hsa-miR-519b-3p
- hsa-miR-519c-3p
- hsa-miR-519e-5p
- hsa-miR-520a-3p
- hsa-miR-520b-3p
- hsa-miR-520c-3p
- hsa-miR-520d-3p
- hsa-miR-520e-3p
- hsa-miR-548s
- hsa-miR-5693
- hsa-miR-573
- hsa-miR-595
- hsa-miR-6072
- hsa-miR-6077
- hsa-miR-6086
- hsa-miR-6134
- hsa-miR-623
- hsa-miR-629-3p
- hsa-miR-6499-3p
- hsa-miR-650
- hsa-miR-6511a-3p
- hsa-miR-6511a-5p
- hsa-miR-6511b-3p
- hsa-miR-6511b-5p
- hsa-miR-6516-5p
- hsa-miR-658
- hsa-miR-665
- hsa-miR-671-5p
- hsa-miR-6722-3p
- hsa-miR-6733-5p
- hsa-miR-6739-5p
- hsa-miR-6742-5p
- hsa-miR-6749-3p
- hsa-miR-6754-5p
- hsa-miR-676-5p
- hsa-miR-6780b-3p
- hsa-miR-6784-3p
- hsa-miR-6796-5p
- hsa-miR-6808-5p
- hsa-miR-6811-5p
- hsa-miR-6815-5p
- hsa-miR-6840-3p
- hsa-miR-6849-3p
- hsa-miR-6851-5p
- hsa-miR-6852-3p
- hsa-miR-6857-5p
- hsa-miR-6858-3p
- hsa-miR-6862-3p
- hsa-miR-6865-5p
- hsa-miR-6891-3p
- hsa-miR-6893-5p
- hsa-miR-7-5p
- hsa-miR-7156-3p
- hsa-miR-7162-5p
- hsa-miR-7847-3p
- hsa-miR-873-5p
- hsa-miR-877-5p
- hsa-miR-93-3p
- hsa-miR-940
